DMRT1 23473982 ChIP-Seq TESTES Mouse
Mus musculus, Enrichr library ChEA 2022

Study: PMID:23473982
Set type: target genes near binding peaks of a transcription factor in ChIP experiments
Resource: https://maayanlab.cloud/chea3/

Genes (1678):
Aacs, Aars2, Aatk, Abca3, Abcb10, Abcc12, Dcc, Abcd4, Abhd10, Abhd11, Abhd2, Abi1, Abi2, Ablim1, Abtb2, Acaa2, Acad10, Acap3, Ccr9, Acly, Acot11, Acsf2, Actb, Actg1, Actn1,
Actr10, Acvr2b, Ada, Adam19, Adam23, Adam9, Adamts9, Adamtsl1, Adamtsl5, Adap1, Adcy6, Adh4, Adrb1, Afap1l1, Aff3, Agap1, Agap2, Agfg1, Agpat3, Agtpbp1, Ahdc1, Ahnak, Aip, Aire, Ajap1,
Ak2, Ak3, Ak4, Akap11, Akt2, Aldh1a3, Aldh1b1, Aldoa, Alg10, Alg2, Ank3, Ankfy1, Ankhd1, Ankrd10, Ankrd17, Ankrd55, Ano6, Anp32e, Anxa4, Anxa8, Dao, Ap1b1, Ap1g1, Ap3b1, Ap3d1,
Apba1, Apbb1, Aplp1, Aplp2, Apol6, App, Aqp6, Araf, Arf3, Por, Arhgap10, Arhgap26, Arhgap32, Arhgap5, Arhgef10, Arhgef10l, Arhgef12, Arhgef17, Arhgef2, Arhgef40, Arhgef5, Arid1b, Arid3a, Arid5b, Arl2,
Arl8b, Armc2, Arrb1, Arrdc1, Arrdc3, As3mt, Asb10, Asb7, Ascc2, Asf1b, Aspg, Asph, Asphd2, Asrgl1, Ass1, Atad2, Atad5, Atf1, Atf2, Atf7, Atg9a, Atic, Atoh8, Atox1, Atp11a,
Atp11b, Atp1a1, Atp1b1, Atp6v0a4, Atp7a, Atp8b2, Atrnl1, Atxn1l, Atxn2, Atxn2l, Atxn7, Atxn7l3b, Auts2, Axin2, Axl, Azin1, B3galt6, B4galnt4, B4galt1, Bach2, Barx2, Basp1, Baz1a, Baz2a, Baz2b,
Bcas3, Bcat2, Bckdhb, Bckdk, Bcl2l13, Bcl6, Bcl7a, Bcl7b, Bcl7c, Bdkrb2, Bean1, Bhlhe23, Bhmt, Birc6, Blcap, Bmp1, Bnc2, Bnip3l, Bptf, Braf, Brca1, Brd1, Brd2, Brf1, Bri3bp,
Brip1, Brpf3, Brsk2, Brwd1, Bsn, Bst1, Btaf1, Btbd17, Bzw1, C2cd4c, C8g, Cacna1a, Cacna1c, Cacna1g, Cacng7, Cadm1, Cadm2, Calcoco2, Calm1, Calm2, Calm3, Caln1, Camk1d, Camta1, Cand1,
Cand2, Capg, Capzb, Card11, Carhsp1, Cartpt, Casd1, Caskin2, Casp3, Cbfa2t3, Cbx5, Ccdc106, Ccdc136, Ccdc32, Ccdc34, Ccdc88a, Ccdc88c, Ccm2, Ccnd1, Ccnd3, Ccng2, Ccnk, Ccnl1, Cct5, Cd247,
Cd248, Cd276, Cd302, Cd47, Cd83, Cdadc1, Cdc25a, Cdc37, Cdc42ep1, Cdc42se2, Cdh11, Cdh13, Cdh15, Cdh2, Cdh23, Cdh26, Cdk12, Cdk2, Cdk2ap1, Cdk2ap2, Cebpb, Cep152, Cep70, Cep76, Cggbp1,
Cgn, Chaf1b, Chd3, Chd4, Chic2, Chrna1, Chrna7, Chst12, Chuk, Ciapin1, Cic, Cirbp, Ciz1, Ckb, Cks1b, Clasp2, Clcf1, Clcn2, Cldn12, Cldn23, Clec16a, Clic4, Clic6, Clip4, Clpb,
Cltb, Cltc, Cnih3, Cnnm1, Cnot6, Cnst, Cntn2, Cntnap1, Coch, Col13a1, Col20a1, Col4a1, Col6a3, Copb2, Cops3, Copz1, Coq10a, Coro1c, Cort, Cox11, Cpe, Cplx2, Cpm, Cpne5, Cpsf6,
Cpsf7, Cpt1c, Crabp1, Cradd, Crebbp, Crebzf, Crip2, Crlf1, Crlf2, Crlf3, Crot, Crtac1, Crtc1, Cryaa, Crybb3, Csde1, Csk, Csnk2b, Cspg4, Ctdp1, Ctnnb1, Ctnnbip1, Cttnbp2nl, Cuedc1, Cuedc2,
Cul3, Cul4b, Cul5, Cuta, Cux1, Cux2, Cxcr2, Cxxc5, Cygb, Cys1, Daam2, Dagla, Dapk1, Dazap2, Dbn1, Dcaf11, Dcaf4, Dcaf5, Dcaf6, Dclre1b, Dcun1d2, Dcun1d4, Ddhd1, Ddhd2, Ddit3,
Ddit4, Ddx11, Ddx42, Dennd4b, Denr, Depdc5, Deptor, Dgkz, Dguok, Dhcr7, Cit, Dhdds, Hrh2, Dhx30, Dhx35, Dhx40, Dlg3, Dlg4, Dlg5, Dlgap1, Dlgap2, Dlx5, Dmkn, Dmpk, Dmrt1, Dnaja4,
Dnajb4, Dnajc10, Dnajc14, Dnajc27, Dnm1, Dnmt3a, Dnttip1, Dnttip2, Dock10, Dock2, Dock8, Dock9, Dpf3, Dpm1, Dpp6, Dpysl2, Dpysl5, Drap1, Dscam, Dtnb, Dtx1, Dtx3, Dus3l, Dusp4, Dusp6,
Dvl2, Dyrk2, Dzip3, E2f3, Ece1, Echdc2, Ecsit, Edn2, Eed, Eef2k, Efna3, Efna5, Egr1, Ehbp1, Ehbp1l1, Eif1, Eif2a, Eif2s1, Eif3b, Eif3h, Eif4a3, Eif4b, Eif4e3, Eif4enif1, Eif4g1,
Eif4g3, Eif5, Eif5a, Elavl3, Elf2, Elfn1, Elk4, Eln, Emg1, Emilin1, Eml1, Eml3, Emp2, Enah, Enc1, Eno1, Enpp1, Enpp4, Ep400, Epas1, Hlf, Epc1, Epha7, Ephb4, Epn2, Eps8,
Erbb2, Erg, Ermp1, Esr1, Esrrb, Esrrg, Erf, Etv1, Evi5l, Exosc1, Ext1, Eya4, F11r, F2rl1, F8, Fads3, Faf2, Fam120a, Fam135a, Fam170b, Fam171a1, Fam171a2, Fam174b, Fam184a, Fam53c,
Fam76a, Fam78b, Fam98a, Farp1, Fat1, Fbn2, Fbxl19, Fbxl20, Fbxl7, Fbxo24, Fbxo27, Fbxo43, Fbxo44, Fbxo5, Fbxo6, Fchsd2, Fdft1, Fem1c, Ffar2, Fgd4, Fgfr2, Fgfr3, Fhl3, Fhod3, Fiz1,
Fkbp2, Fkbp4, Flna, Flnc, Fndc3a, Fntb, Foxd2, Foxj3, Foxk1, Foxn2, Foxo1, Foxo3, Foxp1, Foxp4, Frem1, Frg1, Frmd5, Frmd6, Fubp1, Fubp3, Fyn, Fzd2, Fzd6, G2e3, G3bp1,
Gab2, Gabarap, Gabpb1, Gabpb2, Gabrp, Gadd45b, Gadd45g, Gadl1, Galnt2, Galr1, Gapdh, Gart, Gas1, Gas2l3, Gas6, Gata2, Gata3, Gata6, Gatad2a, Gbp6, Gdf10, Gdi1, Gdi2, Get4, Ggnbp2,
Ggta1, Gja1, Gk5, Glce, Gli1, Cycs, Gmeb1, Gmpr, Gmps, Gnai2, Gnal, Gnao1, Gnas, Gnb2, Gnb4, Gnpat, Golga4, Golga7, Golm1, Gpatch2, Gpatch8, Gpbp1, Gpc1, Gpc6, Gpd1l,
Gpn2, Gpr108, Gpr161, Gpr3, Gprin1, Grb7, Greb1l, Grin2c, Grip1, Grk6, Gsc, Gsk3b, Gsta3, Gstz1, Gsx1, Gtf2i, Gtf3a, Gtf3c1, Gtpbp1, Guk1, Gxylt1, H6pd, Haus6, Hbegf, Hbs1l,
Hcfc1, Hdac4, Hdac7, Hdgf, Hdlbp, Hemk1, Herc1, Hes1, Hexim2, Hhat, Hhipl1, Hif1a, Hif3a, Hivep1, Hk2, Hltf, Hmbs, Hmga1, Hmga2, Hmgb1, Hmgxb4, Hnrnpa2b1, Hnrnph1, Hnrnpk, Hnrnpl,
Hoga1, Hoxb13, Hoxb9, Hoxc9, Hoxd3, Hoxd4, Hoxd8, Hp1bp3, Hrct1, Hs2st1, Hs6st1, Hs6st3, Hsd17b3, Hsp90b1, Hspa12a, Hspa4, Hspb8, Hspbp1, Hspg2, Htra3, Hunk, Huwe1, Hvcn1, Icmt, Icos,
Id1, Id4, Idh2, Ier5, Iffo2, Ifi30, Ifnar2, Ifngr1, Ifngr2, Ift140, Ift57, Igdcc4, Igf1r, Igf2, Igf2bp1, Igf2bp2, Igf2r, Igfbp5, Igfbp7, Ikzf4, Il3ra, Ing3, Inhbb, Ino80d, Inpp4a,
Insr, Intu, Ipo5, Ipo8, Ippk, Iqgap2, Iqsec1, Iqsec3, Irak3, Ireb2, Irf2bp2, Irs1, Irs2, Irx2, Itga3, Itga5, Itgae, Itgb5, Itih5, Bri3, Itsn2, Iws1, Jak1, Jak3, Jarid2,
Jmjd1c, Jmy, Junb, Jund, Kcnh2, Elk3, Kcnip2, Kcnip3, Kcnj4, Kcnk12, Kcnk2, Kcnk3, Kctd3, Kdm2b, Kdm3b, Kdm5b, Kdm5c, Kdm6b, Khdrbs2, Kif13a, Kif5c, Kifc3, Kit, Klf13, Klf16,
Klf3, Klf6, Klhdc7a, Klhl12, Klhl36, Kpnb1, Krt18, Krt2, Krt84, Ksr1, L3mbtl2, L3mbtl3, Lamp1, Lamtor2, Lancl1, Lancl2, Larp4b, Larp7, Lats2, Ldha, Lef1, Leng8, Leprotl1, Lfng, Lgals7,
Lgi2, Lgr5, Llgl1, Lmo2, Lonp2, Lonrf1, Lpcat1, Lpp, Lrba, Lrch1, Lrig3, Lrp1, Lrp6, Lrrc42, Lrrc49, Lrrc58, Lrrc8c, Lsm12, Lsm14a, Lsm2, Lsp1, Luc7l2, Ly86, Ly96, Lyg2,
Lypd6, Lzts2, Mad2l1, Maf1, Mafb, Maged2, Map2k2, Map2k4, Map3k1, Map3k2, Map3k7, Map4k3, Map4k4, Mapk14, Mapk7, Mapkap1, Mapre1, Mark1, Mark2, Marveld1, Matr3, Mbtd1, Mbtps1, Mcm9, Mcph1,
Mdh2, Meaf6, Med12, Med21, Med27, Mef2d, Meis1, Meis2, Memo1, Mepce, Mettl22, Mex3a, Mex3c, Mfap4, Mfhas1, Mfng, Mfsd2a, Mgat3, Mgat4a, Mid1, Midn, Mier3, Mki67, Mlana, Mllt6,
Mms22l, Mnt, Mgat1, Mon1b, Mon2, Morf4l1, Morn1, Pfn2, Mpp2, Mppe1, Mrpl2, Mrpl23, Mrps21, Mrps6, Msh3, Msi2, Msl1, Msl2, Msrb2, Msrb3, Mtdh, Mtf2, Mthfd1l, Mtmr2, Mto1,
Mtr, Mtus1, Mtus2, Muc6, Mvk, Mxd1, Mxd4, Mxra7, Myadm, Mybpc2, Myef2, Myh10, Myh14, Myh3, Myl10, Myl2, Myl6, Myo1e, Mypop, Mysm1, Myt1, Myzap, Naa25, Naa35, Naa50,
Nab1, Nacad, Nacc2, Nadk, Naif1, Napa, Nat14, Nbea, Ncam1, Ncapd3, Nck1, Nckap1, Nckap5l, Ncoa1, Ncoa5, Ncs1, Nde1, Drg1, Ndrg3, Ndufa2, Ndufa7, Ndufaf2, Necab2, Nedd4, Nedd4l,
Nek3, Nek6, Nek7, Nenf, Neto1, Nf1, Nfam1, Nfatc2, Nfatc4, Nfe2l1, Nfia, Nfib, Nfic, Nfkbia, Nhlrc2, Nin, Ninj1, Nisch, Nkain4, Nkx3-2, Nkx6-1, Nlgn2, Nlk, Nme1, Nmt1,
Nmt2, Nmur2, Nol7, Nol9, Nos1, Notch2, Nova2, Npas2, Npas3, Npepl1, Nphp4, Npm1, Npm3, Nptn, Nr1h2, Nr1h4, Nr2f2, Nr3c1, Nr4a1, Nr4a2, Nr5a2, Nr6a1, Nrg2, Nrg4, Nrp1,
Nsd1, Nsun3, Nt5m, Ntf3, Ntm, Ntpcr, Ntrk2, Nudt3, Nufip1, Numa1, Numb, Nup205, Nxn, Oas2, Ogt, Ola1, Opa1, Opn4, Optc, Os9, Osbp2, Osbpl3, Otop2, Otx1, Oxr1,
P2rx7, Pacsin2, Pank1, Panx2, Papola, Pag1, Pard6b, Parg, Parp1, Parp3, Parp8, Pask, Patz1, Pawr, Pbx2, Pcbd1, Pcbp2, Pcbp3, Pcbp4, Pcdh1, Pcdh8, Pcgf1, Pcmtd1, Pcsk4, Pcsk6,
Pdcd5, Pdcd6ip, Pde10a, Pde11a, Pde4b, Pde6d, Pdgfa, Pdgfra, Pdgfrb, Pds5b, Pdyn, Pdzd8, Pdzrn4, Per2, Pex6, Pfkfb3, Pfkp, Pgam5, Pgbd5, Pgrmc2, Phactr4, Phf12, Phf3, Phf5a, Phip,
Phka2, Phkb, Phldb1, Phldb2, Phlpp1, Phyh, Pias1, Pias2, Pign, Pik3r1, Pikfyve, Pip4k2b, Pip5k1a, Pip5k1b, Pitpnb, Pitpnc1, Pja1, Pkd1l2, Pkp4, Plac8, Plcg2, Plcl1, Plcl2, Plekhg1, Plekhg5,
Plg, Plod2, Plxnb1, Plxnb2, Plxnc1, Pmaip1, Pmepa1, Pnliprp2, Pnpla1, Pnpla2, Pnpla6, Pogz, Pole2, Polr1c, Polr1d, Polr2a, Pomgnt1, Pop7, Popdc2, Pou2f1, Pou3f3, Pou4f2, Ppara, Ppargc1b, Ppfia3,
Ppm1d, Ppm1h, Ppm1m, Ppp1ca, Ppp1cc, Ppp1r11, Ppp2r5a, Ppp2r5b, Ppp2r5d, Ppp3ca, Ppp3r1, Ppp4c, Ppp5c, Pprc1, Ppt2, Prdm10, Prdm15, Prdm16, Prdm6, Prdm9, Prdx1, Prdx4, Prex1, Prickle1, Prkab1,
Prkaca, Prkacb, Prkag2, Prkar1b, Prkce, Prkcz, Prkdc, Prmt1, Prok2, Prox1, Prpf40b, Prpf4b, Prr12, Prr16, Prrg2, Prrx2, Prtg, Psd, Psd3, Psen2, Pskh1, Psmb10, Psmb2, Psmb6, Psmc4,
Psmd14, Psmd5, Psmg3, Ptbp1, Ptcd2, Pten, Ptges, Ptgr1, Ptk2b, Ptk7, Ptov1, Ptp4a2, Ptpdc1, Ptpn1, Ptpn11, Ptpn12, Ptpn2, Ptpn23, Ptpn4, Ptprf, Ptprg, Ptprn2, Ptprt, Pth, Puf60,
Pum2, Pura, Pwwp2a, Pwwp2b, Tns1, Pzp2, Qrich1, Qrsl1, Rab11fip4, Rab11fip5, Rab33b, Rab37, Rab3gap2, Rab5c, Rabac1, Rabgap1l, Rad23b, Ralgps1, Raly, Ramp3, Ranbp3, Rapgef2, Rapgef4, Rapgef5, Rara,
Rasgrp2, Rasl11a, Rassf3, Rassf7, Rb1, Rbbp6, Rbfox3, Rbm26, Rbm39, Rbm43, Rbms2, Rbms3, Rbpj, Rbpms, Rcbtb2, Rchy1, Rcl1, Rcsd1, Rd3, Reep3, Reep5, Relt, Rem1, Rev1, Rfx5,
Rgs14, Rgs3, Rgs6, Rgs9, Rhbdd2, Rhebl1, Rhog, Rictor, Rin1, Rin2, Rin3, Ripk3, Ripply3, Rmnd1, Rnasek, Rnd3, Rnf11, Rnf111, Rnf146, Rnf215, Rnf220, Rnf32, Rnf4, Rnf43, Rnf44,
Rnf5, Rnf8, Rnpc3, Rnps1, Robo2, Rock1, Ropn1l, Ror2, Rora, Rpe, Rph3a, Rpia, Rpl10a, Rpl12, Rpl26, Rpl7, Rpl7a, Rpl7l1, Rpp21, Rps14, Rps19, Rps19bp1, Rps23, Rps3, Rps3a1, Rps6ka1,
Rps6ka2, Rps6ka4, Rps6kb1, Rps7, Rrad, Rragc, Rrbp1, Rreb1, Rrp15, Rrp7a, Rspo3, Rsu1, Rtkn, Rtn4rl1, Runx1, Runx3, Ryk, S1pr2, Sae1, Sall1, Sall3, Sap18, Sap30, Sar1a, Satb1,
Saxo6, Sbno1, Scamp5, Scarf2, Scn2b, Sdc3, Sdc4, Sdk1, Sdk2, Sec14l1, Sec16b, Sec23ip, Sec24c, Sec24d, Sec62, Sel1l3, Sema3f, Sema3g, Sema4d, Sema4g, Sema5a, Sema5b, Sema6b, Senp1, Senp7,
Sephs1, Serinc4, Sesn1, Setd1a, Setd3, Setd4, Sfmbt1, Sfxn1, Sgce, Sh2b3, Sh3pxd2a, Shc2, Shc4, Shisa6, Shroom4, Sik1, Sim1, Sim2, Sipa1l1, Sipa1l2, Sirpa, Sirt1, Skap1, Ski, Skil,
Slain2, Slc10a1, Slc13a4, Slc14a2, Slc16a10, Slc16a5, Slc22a8, Slc23a3, Slc24a3, Slc25a11, Slc25a14, Slc25a24, Slc25a39, Slc25a4, Slc26a11, Slc2a5, Slc2a9, Slc30a9, Slc31a2, Slc35b4, Slc35f5, Slc37a3, Slc38a2, Slc38a4, Slc39a10,
Slc39a3, Slc39a7, Slc43a2, Slc44a1, Slc46a3, Slc4a2, Slc4a3, Slc4a4, Slc4a5, Slc5a3, Slc5a6, Slc6a6, Slc8a1, Slc9a9, Slit3, Smad1, Smad6, Smarca4, Smarcad1, Smc3, Smchd1, Smndc1, Smo, Smug1, Smurf1,
Smyd3, Snap25, Snrnp70, Snx16, Soat1, Sobp, Socs1, Socs7, Sorl1, Sos1, Sox4, Sox5, Sox6, Sp1, Spag9, Spata18, Specc1l, Spef1, Spen, Spesp1, Spin1, Spire2, Spns2, Spock1, Spred1,
Spsb3, Sptlc1, Srbd1, Src, Srcap, Srcin1, Srf, Srgap3, Srm, Srpk1, Srrt, Srsf10, Srsf4, Ssbp4, Ssh1, Ssh2, Sspn, Sstr3, St18, St3gal5, St6gal1, St6galnac3, St8sia1, Stag1, Stag2,
Stambp, Stard13, Stat3, Stbd1, Stk11, Strap, Strn, Suclg1, Sulf1, Sulf2, Sumo2, Supt5, Sv2c, Svep1, Syde1, Syf2, Syne2, Synpo, Syvn1, Tacc1, Tacc2, Tacstd2, Taf5, Tanc1, Taok1,
Taok2, Tardbp, Tbata, Tbr1, Tbx3, Me1, Tcf12, Tcf19, Tcf25, Tcf3, Tcf4, Tcf7l2, Tead1, Tead3, Tef, Tesc, Tet1, Tet2, Tex15, Tex2, Tex264, Tfpi, Tgfbi, Tgfbr1, Tgfbr3, Tgif2,
Tgm2, Thra, Thrb, Thumpd2, Ticam1, Tifab, Timp2, Tipin, Tlcd2, Tle3, Tle4, Tlk1, Tlk2, Tm2d3, Tm6sf2, Tmbim6, Tmco1, Tmem108, Tmem117, Tmem119, Tmem132c, Tmem158, Tmem182, Tmem185b, Tmem209,
Tmem51, Tmem59, Tmem62, Tmem68, Tmem69, Tmem80, Tmem98, Tmod1, Tmpo, Tmprss2, Tmsb10, Tmub2, Tmx1, Tnfsf11, Tnfsf12, Tnfsf4, Tnik, Tnk2, Tnni1, Tnnt3, Tnrc18, Tnrc6a, Tnrc6b, Tns3, Tob1,
Tob2, Tomm20, Top1, Lcp1, Tpcn1, Tph2, Tpt1, Traf1, Traf3ip2, Trak1, Trib1, Trib2, Trim28, Trim29, Trim59, Trim8, Trio, Trip12, Trip4, Trmt112, Trnau1ap, Trpc7, Trpm3, Trub1, Tsc22d1,
Tsen34, Tshz1, Tshz2, Tshz3, Tsn, Tspan13, Tspan17, Tspan4, Tspyl1, Tspyl2, Ttc13, Ttc14, Ttc21a, Ttc28, Ttc7b, Ttll4, Tulp4, Twf1, Twist2, Txndc15, Txnl1, Uba7, Ubap2l, Ubc, Ube2b,
Ube2d1, Ube2d2a, Ube2d3, Ube2e3, Ube2h, Ube2i, Ube2q1, Ube2r2, Ube2v1, Ubox5, Ubr2, Ubr3, Uggt2, Uhrf2, Ulk2, Ulk4, Upb1, Upf3a, Usf2, Usp12, Usp29, Usp31, Usp4, Usp53, Utp3,
Utp6, Utrn, Uvrag, Uxs1, Vac14, Vapa, Vav2, Vdac3, Vps26a, Vps37b, Vps4b, Vps54, Vrk1, Vti1a, Vwf, Wasf2, Wbp2, Wdfy3, Wdr26, Wdr46, Wdr6, Wdr73, Wfdc2, Wfs1, Wif1,
Wiz, Wnt10a, Wnt4, Wnt5a, Wnt5b, Wnt7b, Wrnip1, Wsb2, Wscd1, Wtip, Wwc2, Wwtr1, Xk, Xpo1, Yap1, Yod1, Ywhab, Ywhae, Ywhaz, Yy1, Zbed4, Zbtb2, Zbtb20, Zbtb4, Zbtb40,
Zbtb7b, Zc3h12a, Zc3h7b, Zc3hc1, Zcchc13, Zcchc2, Zdhhc17, Zdhhc2, Zeb2, Zfat, Zfp36l1, Zfp91, Zfpm2, Zfr, Zfyve21, Zhx2, Zkscan2, Zmym3, Znhit1, Znrf2, Sp2, Zscan2, Zxda, Zzz3
